Gene list: PMC2703816__F3
Species: Homo sapiens
Database: Harmonizome dataset PFOCR Pathway Figure Associations 2023
Description: Identification of neuronal target genes for CCAAT/Enhancer Binding Proteins. (Pathway Figure Optical Character Recognition, )
Study: PMC2703816
Link: https://pfocr.wikipathways.org/figures/PMC2703816__F3.html
Set type: pathway

Genes (10):
- BRCA1 (BRCA1 DNA repair associated)
- CD47 (CD47 molecule)
- CDC42 (cell division cycle 42)
- CEBPA (CCAAT enhancer binding protein alpha)
- EGFR (epidermal growth factor receptor)
- FNBP1 (formin binding protein 1)
- GHRHR (growth hormone releasing hormone receptor)
- GRM7 (glutamate metabotropic receptor 7)
- MSH2 (mutS homolog 2)
- UBB (ubiquitin B)
